Gene set: positive regulation of cell development (GO:0010720)
Species: Caenorhabditis elegans
Database: WormEnrichr library Coexpression Predicted GO Biological Process 2018
Set type: genes predicted for the term from their co-expression with genes already linked to it

Genes (200):
plc-1 let-756 itr-1 mlt-7 soc-2 mup-2 Y32F6B.1 F54D1.6 kcc-1 Y16B4A.2 nkb-3 act-1 mlc-1 unc-54 egl-8 unc-112 unc-15 aldo-1 dhcr-24 T04B8.5 haf-9 exc-5 mca-3 rig-6 ptr-1
blmp-1 mrp-1 egl-15 nkb-1 mbl-1 bar-1 ZC190.4 kgb-1 unc-73 mans-2 hif-1 gbf-1 C18B2.5 dlk-1 dpyd-1 ctsa-2 tub-2 egl-10 unc-89 lat-2 tmc-1 frm-1 gon-1 T16G12.1 eat-6
C38H2.2 unc-13 emb-9 kin-29 acy-3 unc-53 R07E3.1 B0303.11 eat-17 AC3.5 unc-44 unc-36 jph-1 sca-1 lin-2 mlk-1 set-27 dep-1 vha-12 nep-2 frm-3 twk-8 dyc-1 egl-44 inx-16
hda-4 lin-14 gtl-1 sdha-1 snf-3 vha-16 ZC434.9 him-4 adt-2 unc-68 eef-1A.2 asb-2 feh-1 tdo-2 nhl-1 tnt-2 tax-6 exc-7 catp-7 pde-6 tpa-1 cpna-1 C14H10.3 vab-10 grh-1
eps-8 unc-43 set-30 vab-19 let-805 deb-1 zfh-2 myo-1 pcp-3 prdh-1 hlb-1 kin-36 pat-12 unc-105 sem-4 ncr-1 ceh-18 bli-3 fut-8 camt-1 C05C8.7 got-1.2 pat-2 catp-1 unc-49
haf-4 unc-82 gsnl-1 C14B9.2 ace-2 mig-6 phy-2 dig-1 kin-2 lev-11 sma-9 pry-1 daf-12 tsp-14 dys-1 rbc-1 tni-4 acn-1 dre-1 unc-22 pgp-10 myo-3 epi-1 shn-1 F35H10.10
vha-6 saeg-1 kcc-2 tat-2 atgp-1 trak-1 egl-19 smp-2 vha-5 nhx-2 myrf-1 K02F3.2 zoo-1 ctsa-3.1 unc-96 egl-13 act-5 pept-1 mlc-2 sma-5 ptr-23 eff-1 lrp-1 alp-1 fozi-1
gon-2 fbl-1 tnt-4 vha-20 mec-5 apa-2 nhx-8 tln-1 tag-343 syg-1 gas-1 zipt-13 dpy-18 unc-52 uig-1 mca-2 F43B10.1 unc-70 par-1 nid-1 csq-1 nlg-1 slo-1 unc-83 let-2
